GO term: amino acid biosynthetic process
Species: Saccharomyces cerevisiae S288C
Database: Gene Ontology annotations
Description: The chemical reactions and pathways resulting in the formation of amino acids, organic acids containing one or more amino substituents.
Identifier: GO:0008652
Synonyms: amino acid anabolism; amino acid biosynthesis; amino acid formation; amino acid synthesis; cellular amino acid biosynthetic process
Parent terms: is a amino acid metabolic process; is a biosynthetic process
Child terms with annotated genes: L-histidine biosynthetic process (7); alanine biosynthetic process (1); L-ornithine biosynthetic process (4); 4-aminobenzoate biosynthetic process (1); aspartate family amino acid biosynthetic process (46); serine family amino acid biosynthetic process (15); pyruvate family amino acid biosynthetic process (11); glutamate family amino acid biosynthetic process (27); L-homoserine biosynthetic process (9); L-citrulline biosynthetic process (1); beta-alanine biosynthetic process (3); amino acid salvage (15); erythrose 4-phosphate/phosphoenolpyruvate family amino acid biosynthetic process (10)
Aspect: biological process
Evidence codes: IEA electronic annotation

Genes annotated directly: involved in, IEA (5):
HOM2, ARG7, MET6, ARG56, HOM3

Further genes annotated to more specific terms (105):
- AAT1 (aspartate transaminase AAT1)
- AAT2 (aspartate transaminase AAT2)
- ABZ1 (4-amino-4-deoxychorismate synthase)
- ADI1 (acireductone dioxygenase (Ni2+-requiring))
- AGX1 (alanine--glyoxylate transaminase)
- ALD2 (aldehyde dehydrogenase (NAD(+)) ALD2)
- ALD3 (aldehyde dehydrogenase (NAD(+)) ALD3)
- ALT1 (alanine transaminase ALT1)
- ARG1 (argininosuccinate synthase)
- ARG2 (acetyl-CoA:L-glutamate N-acetyltransferase)
- ARG3 (ornithine carbamoyltransferase)
- ARG4 (argininosuccinate lyase ARG4)
- ARG8 (acetylornithine transaminase)
- ARO7 (chorismate mutase ARO7)
- ARO8 (bifunctional 2-aminoadipate transaminase/aromatic-amino-acid:2-oxoglutarate transaminase)
- ARO9 (aromatic-amino-acid:2-oxoglutarate transaminase)
- ASN1 (asparagine synthase (glutamine-hydrolyzing) 1)
- ASN2 (asparagine synthase (glutamine-hydrolyzing) 2)
- BAT1 (branched-chain-amino-acid transaminase BAT1)
- BAT2 (branched-chain-amino-acid transaminase BAT2)
- CAR2 (ornithine-oxo-acid transaminase)
- CPA1 (carbamoyl-phosphate synthase (glutamine-hydrolyzing) CPA1)
- CPA2 (carbamoyl-phosphate synthase (glutamine-hydrolyzing) CPA2)
- CYS3 (cystathionine gamma-lyase CYS3)
- CYS4 (cystathionine beta-synthase CYS4)
- FMS1 (polyamine oxidase)
- GDH1 (glutamate dehydrogenase (NADP(+)) GDH1)
- GDH3 (glutamate dehydrogenase (NADP(+)) GDH3)
- GLN1 (glutamate--ammonia ligase)
- GLT1 (glutamate synthase (NADH))
- GLY1 (threonine aldolase GLY1)
- HIS1 (ATP phosphoribosyltransferase)
- HIS2 (histidinol-phosphatase)
- HIS3 (imidazoleglycerol-phosphate dehydratase HIS3)
- HIS4 (trifunctional histidinol dehydrogenase/phosphoribosyl-AMP cyclohydrolase/phosphoribosyl-ATP diphosphatase)
- HIS5 (histidinol-phosphate transaminase)
- HIS6 (1-(5-phosphoribosyl)-5- ((5-phosphoribosylamino)methylideneamino)imidazole-4-carboxamide isomerase HIS6)
- HIS7 (imidazoleglycerol-phosphate synthase)
- HOM6 (homoserine dehydrogenase)
- HSU1 (cystathionine gamma-synthase)
- IDH1 (isocitrate dehydrogenase (NAD(+)) IDH1)
- IDH2 (isocitrate dehydrogenase (NAD(+)) IDH2)
- IDP1 (isocitrate dehydrogenase (NADP(+)) IDP1)
- IDP2 (isocitrate dehydrogenase (NADP(+)) IDP2)
- IDP3 (isocitrate dehydrogenase (NADP(+)) IDP3)
- ILV1 (threonine ammonia-lyase ILV1)
- ILV2 (acetolactate synthase catalytic subunit)
- ILV3 (dihydroxy-acid dehydratase ILV3)
- ILV5 (ketol-acid reductoisomerase)
- ILV6 (acetolactate synthase regulatory subunit)
- LEU1 (3-isopropylmalate dehydratase LEU1)
- LEU2 (3-isopropylmalate dehydrogenase)
- LEU4 (2-isopropylmalate synthase LEU4)
- LEU9 (2-isopropylmalate synthase LEU9)
- LPD1 (dihydrolipoyl dehydrogenase)
- LYS1 (saccharopine dehydrogenase (NAD+, L-lysine-forming))
- LYS12 (homoisocitrate dehydrogenase)
- LYS2 (L-aminoadipate-semialdehyde dehydrogenase)
- LYS20 (homocitrate synthase LYS20)
- LYS21 (homocitrate synthase LYS21)
- LYS4 (homoaconitate hydratase LYS4)
- LYS5 (holo-)
- LYS9 (saccharopine dehydrogenase (NADP+, L-glutamate-forming))
- MCY1 (putative cysteine synthase)
- MDE1 (methylthioribulose 1-phosphate dehydratase MDE1)
- MET12 (methylenetetrahydrofolate reductase (NAD(P)H) MET12)
- MET13 (methylenetetrahydrofolate reductase (NAD(P)H) MET13)
- MET17 (bifunctional cysteine synthase/O-acetylhomoserine aminocarboxypropyltransferase MET17)
- MET2 (homoserine O-acetyltransferase)
- MET22 (3'(2'),5'-bisphosphate nucleotidase)
- MET7 (tetrahydrofolate synthase)
- MEU1 (S-methyl-5-thioadenosine phosphorylase)
- MMF1 (isoleucine biosynthesis protein MMF1)
- MRI1 (S-methyl-5-thioribose-1-phosphate isomerase MRI1)
- ORT1 (Ort1p)
- PHA2 (prephenate dehydratase PHA2)
- PRO1 (glutamate 5-kinase)
- PRO2 (glutamate-5-semialdehyde dehydrogenase)
- PRO3 (pyrroline-5-carboxylate reductase)
- PUT2 (1-pyrroline-5-carboxylate dehydrogenase)
- PYC1 (pyruvate carboxylase 1)
- PYC2 (pyruvate carboxylase 2)
- RPN11 (proteasome regulatory particle lid subunit RPN11)
- SAM1 (methionine adenosyltransferase SAM1)
- SAM2 (methionine adenosyltransferase SAM2)
- SER1 (O-phospho-L-serine:2-oxoglutarate transaminase)
- SER2 (phosphoserine phosphatase)
- SER3 (phosphoglycerate dehydrogenase SER3)
- SER33 (phosphoglycerate dehydrogenase SER33)
- SHM1 (glycine hydroxymethyltransferase SHM1)
- SHM2 (glycine hydroxymethyltransferase SHM2)
- SPE2 (adenosylmethionine decarboxylase SPE2)
- SPE3 (spermidine synthase)
- SPE4 (spermine synthase)
- STR3 (cystathionine beta-lyase STR3)
- THR1 (homoserine kinase)
- THR4 (threonine synthase THR4)
- TRP1 (phosphoribosylanthranilate isomerase TRP1)
- TRP2 (anthranilate synthase TRP2)
- TRP3 (bifunctional anthranilate synthase/indole-3-glycerol-phosphate synthase)
- TRP4 (anthranilate phosphoribosyltransferase)
- TRP5 (tryptophan synthase TRP5)
- TYR1 (prephenate dehydrogenase (NADP(+)))
- UTR4 (putative acireductone synthase UTR4)
- YHR033W (putative glutamate 5-kinase)
